# PMC8236808-Table 1.docx-0-MTOR MTOR

Organism: Homo sapiens
Source: Enrichr library Rummagene kinases
Set type: gene sets mined from supplementary tables of open-access papers
Resource: https://rummagene.com/

Genes (53):
MUTYH, MYCL, MYCLP1, MYCN, MYD88, MYH9, NAT1, NAT2, NBN, NCOR1, NF1, NF2, NFE2L2, NKX2-1, NKX2-4, NOTCH1, NOTCH2, NOTCH3, NPM1, NQO1, NRAS, NRG1, NSD1, NTRK2, NTRK3,
PAK3, PALB2, PALLD, PARP1, PARP2, PAX5, PBRM1, PDE11A, PDGFRA, PDGFRB, PGR, PHOX2B, PIK3C3, PIK3CA, PIK3R1, PIK3R2, PKHD1, PLAG1, PLK1, PMS1, PMS2, POLE, POLH, POT1, PPARD,
PPP2R1A, PRDM1, PRF1

Study: PMC8236808
